Organism: Homo sapiens
Source: miEAA, NPInter mature

microRNAs (142):
- hsa-miR-411-3p
- hsa-miR-520e-3p
- hsa-miR-145-3p
- hsa-miR-202-3p
- hsa-miR-7-2-3p
- hsa-miR-1244
- hsa-miR-31-3p
- hsa-miR-199a-5p
- hsa-miR-4327
- hsa-miR-655-3p
- hsa-miR-770-5p
- hsa-miR-1537-3p
- hsa-miR-589-3p
- hsa-miR-501-3p
- hsa-miR-20b-3p
- hsa-miR-9-5p
- hsa-miR-548d-3p
- hsa-miR-494-3p
- hsa-miR-186-3p
- hsa-miR-520a-5p
- hsa-miR-302e
- hsa-miR-4782-5p
- hsa-miR-519d-3p
- hsa-miR-520g-3p
- hsa-miR-520h
- hsa-miR-548t-5p
- hsa-miR-106b-3p
- hsa-miR-302b-3p
- hsa-miR-495-3p
- hsa-miR-379-3p
- hsa-miR-4500
- hsa-miR-1224-3p
- hsa-miR-451a
- hsa-miR-340-5p
- hsa-miR-520c-3p
- hsa-miR-33a-3p
- hsa-miR-520b-3p
- hsa-miR-362-5p
- hsa-miR-18b-3p
- hsa-miR-3129-5p
- hsa-miR-3529-5p
- hsa-miR-577
- hsa-miR-5195-3p
- hsa-miR-452-3p
- hsa-miR-486-3p
- hsa-miR-196a-3p
- hsa-miR-199b-3p
- hsa-miR-18b-5p
- hsa-miR-98-5p
- hsa-miR-199b-5p
- hsa-miR-125a-3p
- hsa-miR-1253
- hsa-miR-624-3p
- hsa-miR-18a-3p
- hsa-miR-196b-3p
- hsa-miR-544b
- hsa-miR-4261
- hsa-miR-375-3p
- hsa-miR-330-3p
- hsa-miR-30e-3p
- hsa-miR-890
- hsa-miR-3132
- hsa-miR-3065-3p
- hsa-miR-590-3p
- hsa-miR-5688
- hsa-miR-372-3p
- hsa-miR-3163
- hsa-miR-373-3p
- hsa-miR-548w
- hsa-miR-1324
- hsa-miR-520d-5p
- hsa-miR-302d-3p
- hsa-miR-1183
- hsa-miR-144-3p
- hsa-miR-377-3p
- hsa-miR-369-3p
- hsa-miR-488-3p
- hsa-miR-539-3p
- hsa-miR-1197
- hsa-miR-199a-3p
- hsa-miR-10b-3p
- hsa-miR-630
- hsa-miR-9-3p
- hsa-miR-188-3p
- hsa-miR-520f-3p
- hsa-miR-548b-3p
- hsa-miR-543
- hsa-miR-93-3p
- hsa-miR-570-3p
- hsa-miR-513a-3p
- hsa-miR-548c-3p
- hsa-miR-141-3p
- hsa-miR-4735-5p
- hsa-miR-891b
- hsa-miR-875-3p
- hsa-miR-136-3p
- hsa-miR-6866-3p
- hsa-miR-26a-2-3p
- hsa-miR-3164
- hsa-miR-22-3p
- hsa-miR-548x-3p
- hsa-miR-548p
- hsa-miR-582-3p
- hsa-miR-4263
- hsa-miR-106a-3p
- hsa-miR-31-5p
- hsa-miR-1911-3p
- hsa-miR-545-3p
- hsa-miR-21-3p
- hsa-miR-3133
- hsa-miR-205-3p
- hsa-miR-335-3p
- hsa-miR-16-1-3p
- hsa-miR-3143
- hsa-miR-222-3p
- hsa-miR-219a-5p
- hsa-miR-339-5p
- hsa-miR-19a-3p
- hsa-miR-549a-3p
- hsa-miR-382-5p
- hsa-miR-498-5p
- hsa-miR-19b-1-5p
- hsa-miR-526b-3p
- hsa-miR-30d-3p
- hsa-miR-4289
- hsa-miR-299-3p
- hsa-miR-758-3p
- hsa-miR-7-1-3p
- hsa-miR-302a-3p
- hsa-miR-6835-3p
- hsa-miR-4458
- hsa-miR-4256
- hsa-miR-30b-3p
- hsa-miR-219a-2-3p
- hsa-miR-100-3p
- hsa-miR-548g-3p
- hsa-miR-616-3p
- hsa-miR-212-5p
- hsa-miR-568
- hsa-miR-493-5p
- hsa-miR-101-3p
- hsa-miR-132-3p

microRNA set: MAP3K1
